Organism: Homo sapiens
Source: GenCC gene-disease validity submissions

Genes (1):
- HPCA (hippocalcin): strong (autosomal recessive, Genomics England PanelApp); strong (autosomal recessive, Labcorp Genetics (formerly Invitae)) PMID:25799108 PMID:28398555; supportive (autosomal recessive, Orphanet) PMID:25799108; strong (autosomal recessive, PanelApp Australia) PMID:25799108 PMID:30145809

Disease: torsion dystonia 2
Identifier: MONDO:0009141
